Organism: Mus musculus
Source: Alliance of Genome Resources disease annotations
Evidence codes: IEA electronic annotation

Associated genes (2):
- Kdm4b (lysine (K)-specific demethylase 4B): implicated via orthology, IEA based on KDM4B (Hsa)
- Trp53 (transformation related protein 53): implicated via orthology, IEA based on tp53 (Dre)

Disease: malignant peripheral nerve sheath tumor
Identifier: DOID:5940
Synonyms: malignant neoplasm of the peripheral nerve sheath; malignant peripheral nerve sheath tumors
Parent terms: is a peripheral nerve sheath neoplasm; is a peripheral nerve schwannoma
